Relations of Homo sapiens GGH in curated interaction databases, through Pathway Commons

GGH interacts with ACO2 (BioGRID) [PMID 24981860]; ACTN4 (BioGRID) [PMID 24981860]; ADAM21 (BioGRID) [PMID 33961781]; ADAM9 (BioGRID) [PMID 33961781]; ADGRG1 (BioGRID) [PMID 33961781]; ADGRV1 (BioGRID) [PMID 26186194]; AGPAT1 (BioGRID) [PMID 33961781]; AHCY (IntAct) [PMID 28877994]; ANKFY1 (BioGRID) [PMID 33961781]; ARHGEF10 (BioGRID) [PMID 33961781]; ARID4B (IntAct/BioGRID) [PMID 30021884]; ARSB (BioGRID) [PMID 33961781]; ARSK (BioGRID) [PMID 33961781]; ART5 (BioGRID) [PMID 33961781]; ATP2B2 (BioGRID) [PMID 26186194]; ATP6V1A (IntAct) [PMID 21674799]; ATP6V1B1 (BioGRID) [PMID 21674799]; ATRN (BioGRID) [PMID 33961781]; ATXN2L (BioGRID) [PMID 35831314]; B3GNT2 (BioGRID) [PMID 33961781]; BMP1 (BioGRID) [PMID 33961781]; BMP8A (BioGRID) [PMID 33961781]; BRD7 (BioGRID) [PMID 30940648]; CACHD1 (BioGRID) [PMID 33961781]; CALR (BioGRID) [PMID 33961781].
GGH interacts with CAMKV (IntAct/BioGRID) [PMID 32707033]; CANX (BioGRID) [PMID 24981860, 33961781, 35271311]; CCNF (BioGRID) [PMID 36114006]; CCP110 (IntAct) [PMID 35709258]; CD274 (BioGRID) [PMID 32941674]; CDKN2AIP (BioGRID) [PMID 22939629]; CELSR1 (BioGRID) [PMID 33961781]; CEP63 (IntAct) [PMID 35709258]; CERCAM (IntAct/BioGRID) [PMID 26186194, 28514442, 33961781]; CHID1 (BioGRID) [PMID 33961781]; CHPF (BioGRID) [PMID 33961781]; CHPF2 (BioGRID) [PMID 33961781]; CHRD (BioGRID) [PMID 33961781]; CHRNA5 (BioGRID) [PMID 33961781]; CHST14 (BioGRID) [PMID 33961781]; CHUK (BioGRID) [PMID 33961781]; CKAP4 (BioGRID) [PMID 33961781]; CLPTM1 (BioGRID) [PMID 33961781]; CLSTN1 (BioGRID) [PMID 33961781]; COL6A2 (BioGRID) [PMID 33961781]; COPS5 (IntAct/BioGRID) [PMID 21145461]; CRELD2 (BioGRID) [PMID 33961781]; CRLF1 (BioGRID) [PMID 33961781]; CSPG4 (BioGRID) [PMID 33961781]; CTNNBL1 (BioGRID) [PMID 33961781].
GGH interacts with CTTN (IntAct) [PMID 28877994]; DAG1 (BioGRID) [PMID 33961781]; DCAF8 (BioGRID) [PMID 26186194, 33961781]; DDX24 (BioGRID) [PMID 35864588]; DHFR (BioGRID) [PMID 33961781]; DHX9 (IntAct/BioGRID) [PMID 30021884]; DIS3 (BioGRID) [PMID 33961781]; DLD (BioGRID) [PMID 22939629]; DNAJC3 (BioGRID) [PMID 33961781]; E2F1 (BIND) [PMID 12808131]; EDEM2 (BioGRID) [PMID 33961781]; EDEM3 (BioGRID) [PMID 33961781]; EGFR (BioGRID) [PMID 35384245]; EHBP1L1 (BioGRID) [PMID 33961781]; EIF4G2 (BioGRID) [PMID 33961781]; EIF6 (BioGRID) [PMID 24981860]; EOGT (BioGRID) [PMID 33961781]; EPS8L2 (BioGRID) [PMID 35831314]; EXT2 (BioGRID) [PMID 33961781]; FBXL19 (IntAct/BioGRID) [PMID 30021884]; FBXO6 (BioGRID) [PMID 22268729]; FGFR3 (BioGRID) [PMID 33961781]; FGFR4 (BioGRID) [PMID 33961781]; FHIT (BioGRID) [PMID 33961781]; FKBP10 (BioGRID) [PMID 33961781].
GGH interacts with FKBP14 (BioGRID) [PMID 33961781]; FKBP5 (BioGRID) [PMID 33961781]; FKBP8 (BioGRID) [PMID 33961781]; FOXRED2 (BioGRID) [PMID 33961781]; FRAS1 (BioGRID) [PMID 33961781]; FUT11 (BioGRID) [PMID 33961781]; FZD6 (BioGRID) [PMID 33961781]; GALNS (BioGRID) [PMID 33961781]; GALNT18 (BioGRID) [PMID 33961781]; GAPVD1 (BioGRID) [PMID 33961781]; GAS6 (BioGRID) [PMID 33961781]; GDI1 (BioGRID) [PMID 22863883]; GNPTG (BioGRID) [PMID 33961781]; GPX8 (BioGRID) [PMID 33961781]; GUSB (BioGRID) [PMID 33961781]; H6PD (BioGRID) [PMID 33961781]; HDLBP (BioGRID) [PMID 33961781]; HLA-DQB1 (BioGRID) [PMID 33961781]; HMGB2 (BioGRID) [PMID 24981860]; HMOX2 (BioGRID) [PMID 33961781]; HPSE (BioGRID) [PMID 33961781]; HS6ST2 (BioGRID) [PMID 33961781]; HSCB (IntAct/BioGRID) [PMID 28380382]; HSPA13 (BioGRID) [PMID 33961781]; HSPA5 (BioGRID) [PMID 33961781].
GGH interacts with HYAL1 (BioGRID) [PMID 33961781]; HYAL2 (BioGRID) [PMID 33961781]; HYOU1 (BioGRID) [PMID 33961781]; ICAM5 (BioGRID) [PMID 33961781]; IDUA (BioGRID) [PMID 33961781]; IGF1R (IntAct/BioGRID) [PMID 35384245]; IL17RA (BioGRID) [PMID 33961781]; INSR (IntAct/BioGRID) [PMID 35384245]; ITGA7 (BioGRID) [PMID 33961781]; ITGAV (IntAct/BioGRID) [PMID 28514442, 33961781]; JAZF1 (IntAct) [PMID 35016035]; KDM4D (IntAct/BioGRID) [PMID 24981860]; LAMA5 (BioGRID) [PMID 33961781]; LAMB1 (BioGRID) [PMID 33961781]; LAMB2 (BioGRID) [PMID 33961781]; LAMB3 (BioGRID) [PMID 33961781]; LAMC1 (BioGRID) [PMID 33961781]; LIG4 (BioGRID) [PMID 22990118]; LOXL2 (BioGRID) [PMID 33961781]; LRFN3 (BioGRID) [PMID 33961781]; LRIG2 (BioGRID) [PMID 33961781]; LRP6 (BioGRID) [PMID 33961781]; LRWD1 (BioGRID) [PMID 26186194]; MAN2A2 (BioGRID) [PMID 33961781]; MAN2B1 (BioGRID) [PMID 33961781].
GGH interacts with MAN2B2 (BioGRID) [PMID 33961781]; MANBA (BioGRID) [PMID 33961781]; MAP1LC3B (IntAct) [PMID 20562859]; MARCKS (BioGRID) [PMID 24981860]; MAX (BIND) [PMID 12808131]; MBTPS1 (BioGRID) [PMID 33961781]; MCM2 (BioGRID) [PMID 25963833]; MEGF8 (BioGRID) [PMID 33961781]; MELTF (BioGRID) [PMID 33961781]; METRNL (BioGRID) [PMID 33961781]; MIA2 (BioGRID) [PMID 33961781]; MIA3 (BioGRID) [PMID 33961781]; MICA (IntAct/BioGRID) [PMID 26186194, 28514442]; MKI67 (BioGRID) [PMID 35831314]; MKLN1 (IntAct/BioGRID) [PMID 26186194, 28514442, 33961781]; MSLN (BioGRID) [PMID 33961781]; MYC (BIND) [PMID 12808131]; MYCBP2 (BioGRID) [PMID 33961781]; MYO6 (BioGRID) [PMID 35831314]; NAAA (BioGRID) [PMID 33961781]; NAGLU (BioGRID) [PMID 33961781]; NAPA (IntAct) [PMID 28877994]; NAPG (IntAct) [PMID 28877994]; NCAPG (BioGRID) [PMID 33961781]; NEK7 (IntAct/BioGRID) [PMID 32707033].
GGH interacts with NFKB1 (BioGRID) [PMID 33961781]; NHLRC2 (BioGRID) [PMID 31594818]; NOMO1 (BioGRID) [PMID 33961781]; NOMO3 (BioGRID) [PMID 33961781]; NTRK1 (BioGRID) [PMID 25921289]; NTRK3 (IntAct/BioGRID) [PMID 35384245]; OLFM2 (BioGRID) [PMID 33961781]; OS9 (IntAct/BioGRID) [PMID 22119785, 26186194, 28514442]; OXSR1 (BioGRID) [PMID 33961781]; P3H3 (BioGRID) [PMID 33961781]; P3H4 (BioGRID) [PMID 33961781]; P4HTM (BioGRID) [PMID 33961781]; PBK (BioGRID) [PMID 33961781]; PBXIP1 (BioGRID) [PMID 33961781]; PCSK6 (BioGRID) [PMID 33961781]; PCSK9 (BioGRID) [PMID 33961781]; PDGFRA (BioGRID) [PMID 33961781]; PDIA4 (BioGRID) [PMID 24981860, 33961781]; PDIA5 (BioGRID) [PMID 33961781]; PDXDC1 (BioGRID) [PMID 33961781]; PFKM (BioGRID) [PMID 35831314]; PHGDH (IntAct) [PMID 28877994]; PLA2G15 (BioGRID) [PMID 33961781]; PLEKHA7 (IntAct) [PMID 28877994]; PLPBP (BioGRID) [PMID 33961781].
GGH interacts with PLXNA1 (BioGRID) [PMID 33961781]; PLXNA3 (BioGRID) [PMID 33961781]; PLXNB1 (BioGRID) [PMID 33961781]; PLXNB2 (BioGRID) [PMID 33961781]; POC5 (IntAct) [PMID 35709258]; POGLUT1 (BioGRID) [PMID 33961781]; POGLUT2 (BioGRID) [PMID 33961781]; POMGNT2 (BioGRID) [PMID 33961781]; POMK (BioGRID) [PMID 33961781]; PRDX3 (BioGRID) [PMID 24981860]; PRF1 (BioGRID) [PMID 33961781]; PTPN1 (BioGRID) [PMID 33961781]; PXDN (BioGRID) [PMID 33961781]; QRICH1 (BioGRID) [PMID 33961781]; RANBP9 (BioGRID) [PMID 34383978]; RDH11 (BioGRID) [PMID 33961781]; RPN1 (IntAct) [PMID 28877994]; RPN2 (BioGRID) [PMID 36168628]; RPRD1A (BioGRID) [PMID 33961781]; RPRD1B (IntAct) [PMID 28877994]; RPS6KA5 (BioGRID) [PMID 33961781]; RPSA (IntAct) [PMID 28877994]; RRBP1 (IntAct) [PMID 28877994]; RSPRY1 (IntAct) [PMID 28877994]; RUFY1 (BioGRID) [PMID 36282215].
GGH interacts with SAFB (IntAct) [PMID 28877994]; SCNN1A (BioGRID) [PMID 33961781]; SDC4 (IntAct) [PMID 28877994]; SEC13 (IntAct) [PMID 28877994]; SEC23A (IntAct) [PMID 28877994]; SEC23B (IntAct) [PMID 28877994]; SEC24C (IntAct) [PMID 28877994]; SEC61B (BioGRID) [PMID 34079125]; SEH1L (IntAct) [PMID 28877994]; SEL1L3 (BioGRID) [PMID 33961781]; SEMA3B (BioGRID) [PMID 33961781]; SEMA4G (BioGRID) [PMID 33961781]; SEMA7A (IntAct) [PMID 28877994]; SEPHS1 (IntAct) [PMID 28877994]; SEPTIN2 (IntAct) [PMID 28877994]; SEPTIN7 (IntAct) [PMID 28877994]; SERPINH1 (IntAct) [PMID 28877994]; SET (IntAct) [PMID 28877994]; SETD1A (IntAct) [PMID 28877994]; SF1 (IntAct) [PMID 28877994]; SFPQ (IntAct) [PMID 28877994]; SGF29 (IntAct) [PMID 28877994]; SGSH (BioGRID) [PMID 33961781]; SGTA (IntAct/BioGRID) [PMID 22863883, 28877994]; SGTB (IntAct/BioGRID) [PMID 32296183].
GGH interacts with SH3GL1 (IntAct) [PMID 28877994]; SH3KBP1 (IntAct) [PMID 28877994]; SHKBP1 (IntAct) [PMID 28877994]; SHMT2 (BioGRID) [PMID 24981860]; SIPA1L3 (IntAct) [PMID 28877994]; SLBP (IntAct) [PMID 28877994]; SLCO1A2 (BioGRID) [PMID 33961781]; SMN1 (IntAct) [PMID 28877994]; SMN2 (IntAct) [PMID 28877994]; SMTN (IntAct) [PMID 28877994]; SNRNP70 (IntAct) [PMID 28877994]; SNW1 (IntAct) [PMID 28877994]; SNX9 (IntAct) [PMID 28877994]; SORBS1 (IntAct) [PMID 28877994]; SORBS2 (IntAct) [PMID 28877994]; SOX2 (BioGRID) [PMID 34732716]; SPINT1 (IntAct) [PMID 28877994]; SPTAN1 (IntAct) [PMID 28877994]; SPTBN1 (IntAct) [PMID 28877994]; SQSTM1 (IntAct) [PMID 28877994]; SRC (IntAct) [PMID 28877994]; SRPRA (BioGRID) [PMID 33961781]; SRRM2 (IntAct) [PMID 28877994]; SRRT (IntAct) [PMID 28877994]; SSR1 (IntAct) [PMID 28877994].
GGH interacts with STAT1 (BioGRID) [PMID 33961781]; STIM1 (BioGRID) [PMID 33961781]; STOML2 (IntAct) [PMID 28877994]; STON2 (IntAct) [PMID 28877994]; SUMF1 (BioGRID) [PMID 33961781]; SUMO2 (BioGRID) [PMID 24981860]; SUN2 (BioGRID) [PMID 33961781]; TAF1 (BIND) [PMID 12808131]; TAPBP (BioGRID) [PMID 33961781]; TGFB1 (BioGRID) [PMID 33961781]; TGOLN2 (IntAct/BioGRID) [PMID 26186194, 28514442, 35696571]; THSD4 (BioGRID) [PMID 33961781]; TIMP1 (BioGRID) [PMID 33961781]; TMEM131 (BioGRID) [PMID 33961781]; TMEM192 (BioGRID) [PMID 33545068]; TMEM43 (BioGRID) [PMID 33961781]; TMPRSS11B (BioGRID) [PMID 34709727]; TMPRSS2 (BioGRID) [PMID 34709727]; TMPRSS4 (BioGRID) [PMID 34709727]; TMTC2 (BioGRID) [PMID 33961781]; TMTC3 (BioGRID) [PMID 33961781]; TOMM34 (BioGRID) [PMID 33961781]; TOR1A (BioGRID) [PMID 33961781]; TOR1B (BioGRID) [PMID 33961781]; TRIM24 (IntAct/BioGRID) [PMID 24981860].
GGH interacts with TRIM67 (BioGRID) [PMID 36215168]; TRIP12 (BioGRID) [PMID 33961781]; TRIP6 (BioGRID) [PMID 22863883]; TTC13 (BioGRID) [PMID 33961781]; TTC17 (BioGRID) [PMID 33961781]; TTLL12 (BioGRID) [PMID 33961781]; TXNDC16 (IntAct/BioGRID) [PMID 26186194, 28514442]; UFL1 (BioGRID) [PMID 33961781]; UGDH (IntAct/BioGRID) [PMID 26186194, 28514442, 33961781]; UGGT2 (BioGRID) [PMID 33961781]; UNC93B1 (IntAct/BioGRID) [PMID 30833792]; UXS1 (BioGRID) [PMID 33961781]; VCAN (BioGRID) [PMID 33961781]; VCP (BioGRID) [PMID 35562734]; VCPIP1 (BioGRID) [PMID 33961781]; YWHAB (BioGRID) [PMID 24981860]; ZMYM3 (BioGRID) [PMID 26186194]; ZNF770 (IntAct/BioGRID) [PMID 30021884].